Organism: Homo sapiens
Source: Harmonizome dataset DisGeNET Gene-Disease Associations
Set type: disease
Association: gene-disease associations curated from genetic association studies
Measurement: genetic association by data aggregation from genome-wide association and other genetic association studies

Genes (14):
INS, CLK2, PSD, IGF1, KANSL1, NOTCH1, SHANK2, MBD5, SHANK1, PNPLA3, MAPK8IP2, ARSA, CACNA1C, SHANK3

Gene list: 22Q13.3 Deletion Syndrome
Link: https://www.disgenet.org/browser/0/1/0/C1853490
